# Hoxb4 (homeobox B4)

Organism: Mus musculus
Source: DoRothEA, low-confidence levels D and E
Confidence scale: A (highest, curated) to E (lowest, predicted from motifs or co-expression)

Confidence E, positive mode of regulation (549):
Mid1, Spaca6, Mier3, P2ry2, Plaat3, Pip4k2b, Gcnt1, Or6s1, St18, Nrk, Ppef1, Zfp128, Stxbp1, Col6a3, Nlrp12, Slc4a8, Cdc7, Mx2, Blcap, Rbm4, Ctnna2, Hoxb3, Mepe, Ep300, Rhoh,
Prkra, Or51g1, Ndn, Traf4, BC053393, Lmo3, Agrp, Bst2, Gabrr2, Palb2, Zmym2, Abcd4, Capn8, Lrrc66, Tas2r125, Eya2, Dvl2, Prtg, Tmem140, Kbtbd2, Mx1, Txnrd2, Gria3, Tmem229b, Tslp,
Lix1l, Itga5, Prr19, Hdhd2, Tas2r103, Sema6a, Rinl, Zdhhc3, Rcn1, Ssr3, Shprh, Dennd4c, Dcaf1, Gsap, Tas2r140, Cflar, Armcx1, Spata9, Fli1, Alms1, Tap1, Serpinb6a, BC035947, Ppp1r3f, Or4k2,
Dctn4, Mau2, Ttll9, Hap1, Map1lc3b, Zfx, Rnf43, 2900026A02Rik, Tas2r116, Drgx, Clstn3, Dr1, Nod1, Arhgef9, Syn3, Kif7, C2, Tmem74bos, Igip, Hoxa5, Gpr162, Cideb, Mtcl2, Hoxc8, Ttbk2,
Ibtk, Grm7, Pcif1, Lancl2, Zscan29, Epn1, Ctif, Tmem253, Ubxn2a, Map3k12, Smo, Cyth1, Abcc10, Ube2f, Tub, Nrxn2, Hesx1, Chlsn, Atp1b2, Rpl7l1, Acss3, Cybc1, Ppfia2, Tmigd3, Hectd2,
Gabbr1, Scn8a, Rbpj, Rasa4, Kcnmb3, Ky, Syngap1, Eml5, Strip2, Uty, Tpm1, Sipa1l2, Tshz2, Bcdin3d, Pcdhga12, Wfdc8, Mug2, Sema3b, Adora3, Med27, Fgfrl1, Ttc39a, Asic2, Arhgap29, Inpp5a,
Prkcd, Ncln, Cibar1, Ddx19b, Nol3, Wwp2, Snrnp70, Frmd7, P2ry14, Timd2, Creld1, Mapk12, Pip4k2c, Asgr1, Exoc6, Erich3, C1qtnf3, Prpf40b, Hlcs, Tas2r123, Mlxip, Cd300lb, Hoxb7, Hspa1a, Got2,
Rubcnl, Ndufv1, Pex1, Ap2a2, Tas2r117, Amz1, Nbl1, Sptlc1, Sphk1, Ksr1, Ciao2a, Fancd2os, Ubtf, Kctd12, Slc12a1, Hoxb2, Arrdc4, Nr2f1, Mlph, Nr2f2, Runx1t1, Ffar1, Slc16a4, Ptch1, Mms19,
Tars3, Serpinb6d, Ddx11, Ly6g5c, St8sia6, Dapk3, Cog4, Pgr, Pfkfb1, Kcnj5, Tec, Plekha5, Adgrf1, Kctd7, Slc7a14, Tex29, Ttn, Hoxb5, Robo3, Slc16a2, Tulp4, Trim16, Txnip, Syna, Lmo1,
Srrd, Sri, Mapk8ip1, BC034090, Myom3, Abhd18, Akap1, Purg, Dtx3, Selenok, Rhoj, Ern2, Tor2a, Fbxo43, Zmat2, Meis2, Ufd1, Akt2, Kif5a, Rtl5, Psmb9, Tox3, Rhod, Cox11, Cer1,
Prg4, Chd3, Higd1b, Ric8b, Lonrf1, Scaf11, Cadm3, Zfp78, Myf6, Hoxa4, Parp2, Serpinb6c, Nubpl, Zbtb8os, Egfl8, Nek9, Cpt1c, Ddx3x, Tas2r129, Adcyap1r1, Chst8, Rassf8, Vstm2a, Cnbp, Trpc3,
Cep83, Fcho1, Arhgap17, Shf, Fkbp9, Ezh1, D7Ertd443e, Malt1, Tas2r113, Czib, Ctnna1, Hoxa3, Prcd, Ano3, Nlgn2, Pdcd1lg2, Tmem26, Hspa1b, Frmd3, Rnf112, Rtp3, Mug1, Lingo1, Asic3, Gpc3,
Poglut2, Hacd4, Arhgef5, Fen1, Cep112, Supt6, Gfod1, Clasp1, Acsbg2, Pde6b, Zfp65, Grip1, Brd1, Patl2, Prkch, Pnma8b, Tmem273, Myo5b, Acsf3, Dtna, Cdc27, Tulp3, Rpgrip1, Pde4c, Cdh26,
Syce3, Mettl3, Ptprr, Serpinb6b, Ywhaq, Cnrip1, Or4b13, Rab21, Slc2a12, Pdgfb, Mamld1, Tex11, Slpi, Nrn1, Hp1bp3, Nr5a1, Apex2, Dlk2, Mul1, Cntn4, Snip1, Tas2r120, Necap1, Ddx19a, Samd7,
Pde8a, Faxc, Sall3, Pum3, Tom1l1, Tmcc2, Htra2, Wdtc1, Npr2, Or4b1b, Garem2, Rftn2, Or4b1, Yipf4, Tyro3, Gab1, Urgcp, Apobec2, Filip1, Ro60, Ankrd6, Ache, Tex2, Med24, Shc1,
Kcnt1, Odad4, Atat1, Or4b1d, Akap9, Upf2, Npc1l1, Celf1, Mad1l1, Mtmr1, Usp35, Tsc22d1, Csrnp2, Ipo7, Agr3, Herc4, Or10h28, Igsf9b, Sohlh2, Rgs12, Ltbp3, Csmd1, Fah, Tjp1, Flrt1,
Selp, Tex46, Pinlyp, Zfp219, Tas2r136, Tmem200b, Sos1, Spink14, Pgk1, Prom1, Bhlhe22, Hnrnpf, Grik5, Guf1, Steap4, Marchf1, Ndufs5, Mblac1, Dusp15, Klf17, Cfap61, Armcx2, Adamtsl4, Vrk2, Ints3,
Naa38, Cpne3, Adi1, Slco3a1, Rapgef6, Hoxb6, Or4b12, Zmynd8, Sdsl, Hdgf, Sdf2, Mob2, Ebf2, Larp1b, Numa1, Elovl4, Mon2, H2bw2, Nhsl2, Tle5, Slc27a1, Numb, Ypel4, Bcam, AW554918,
Zmym4, Sigmar1, Ankrd13a, Prpsap2, Crmp1, Mtmr6, Mc3r, Ankmy1, Zfp740, Tek, Adgrf3, St6galnac6, Serpinb6e, Cpeb1, Naaladl1, Ehbp1l1, Six5, Wars1, Crppa, Evx1, Skor2, Cox7b2, D130043K22Rik, Chd2, Rnaseh2c,
Abcb9, Scfd1, Tktl1, Pbdc1, Hipk3, Pitpnm1, Entrep1, Cdk2ap1, Tas2r115, Gdnf, Zfp689, Abcc9, Adgrg3, Tas2r110, Kctd15, Tsr3, Tmod2, Sema6c, Havcr1, Lrrn4cl, Mapkapk3, Cntnap1, Cdc37l1, Hsd17b12, Gabarap,
Yipf5, Psmc6, Rftn1, Jam2, Golgb1, Atp5if1, Cdc45, Tas2r109, Myc, Hoxb8, Armc2, Chl1, Kcnab1, Snrnp48, Gdpd3, Sh3gl2, Cadps2, Ebf4, Lrrc3, Phactr2, Art3, Txndc2, Sf3b3, Tlcd5, Efs,
Mroh7, Zfp770, Or4b1c, B3gnt9, Larp1, Aebp1, Pappa, Srgap3, Synb, Scand1, Arhgef25, Or2l5, Nup210, Mink1, Tgfbi, Scn2b, Hspb6, Klrk1, Ccdc102a, Yipf6, D1Pas1, Rbbp4, Dlg4, Cdc25b
